Disease: familial infantile myoclonic epilepsy
Species: Homo sapiens
Database: GenCC gene-disease validity submissions
Identifier: MONDO:0011506

Genes (1):
- TBC1D24 (TBC1 domain family member 24): moderate (autosomal recessive, Ambry Genetics); definitive (autosomal recessive, G2P) PMID:10741954 PMID:20727515
